Transcription factor: NKX61
Species: Homo sapiens
Database: ChEA3, GTEx co-expression library
Content: the 300 genes whose expression follows the factor's most closely across GTEx samples

Co-expressed genes (299):
COL4A6 FOXF2 COL4A5 HOXA4 CYSLTR1 SYNM ANKS1A TPBG KIAA0753 RGMB HPSE2 S1PR3 SEMA3A EPHA7 DGKG SMTN PPP1R12A KCNMB1 CACNB2 WLS LINC01695 PGM5 CHRM3 NTN1 HLF
FBXO30 LINC00163 FGL2 LSM11 FOXP1 DPYSL3 LINC00923 ANTXR2 PYGB RBPMS SEMA3E CACNA1H MYH11 ZNF503 NRP2 SLITRK3 BTC TRPC6 MYLK DHX35 TTC23 PALLD OCRL ARMC9 ADAMTS9-AS1
EML1 PDE5A ARHGAP10 GIPC3 PPP1CB KCNQ4 KANK2 PPP1R12C FNBP1 SMC2-DT JPH2 GPC4 PLEKHO1 WNT5B DENND2A PRUNE2 ABCC1 BCHE MRGPRF CHMP3 RSPO3 HOXB4 ADH5 MAGEB17 ERVFRD-1
SRF LPP FOXF1 TPCN2 TRMT61A MYL6 TGFB1I1 HOXB2 KLHL42 HS1BP3 FENDRR ADCY5 SCUBE1 PCDHAC1 RAP1A SORBS1 DMPK CALD1 ADRB3 WWTR1 CNTNAP3B HOXA3 RPS6KA5 LHCGR LMOD1
RNF216-IT1 STON1 RARB ACTN1 PARVA RGS2 ARSB NBN ADARB1 AARD SETD1B KITLG INPP5A TPM1 CNN1 CCDC69 TEAD3 ATL2 MEIS1 DES NIBAN1 MYL9 SACK1D CST5 SCMH1
PGM5P4-AS1 HDAC9 IGSF9B ITGA1 SYNPO2 HSPB8 KLHL23 MYOCD UNC45A ARHGEF26 RGMA ILK PRICKLE2 HOXA2 KCNMA1 TAF9B CUEDC1 ADAMTSL1 SELENOM PDLIM7 SIGLEC6 RANBP3 SLMAP PRKG2 GTF2A1L
SYDE2 IRAG1 ACTG2 TNRC18 ZHX3 TOX2 VCL LINC00561 TNFSF12 LIMS2 LINC01266 RNF216 HOXB3 SPOP DAAM2 MSRB3 FOXP2 STON1-GTF2A1L PPP1R12B TOR1AIP1 FAM138B ARHGEF25 MYOC SLC2A4 BCL9
SLC2A12 MIR3164 BOC REEP1 F2RL2 MINAR2 MED22 PDZRN3 P2RX2 MAP3K20 DEFB124 SGMS2 ROR2 CSRP1 MAMDC2 LINC01082 PRDM8 MS4A2 MARVELD1 SAE1 FERMT2 USP12 DENND2B PKIG WDR1
CBY1 SNAPC2 GLYR1 RTL3 AMOTL1 PCDH7 SOD3 TACC1 MAF1 TUBB6 ALDH1B1 FZD7 IGHMBP2 DNAJB5 RNF26 SLC29A1 DAPK3 MXI1 HIF3A LAMA4 MOB2 LINC01345 TSPAN18 KCNB1 MANBAL
TLN1 FAM20B TACR2 ATP2B4 RAB4A ZNF154 COX20 DIXDC1 SPECC1L UBXN10 PLEKHA5 LINC01987 GRPR KIF7 MAS1L NFIA PBX1 DORIP1 LGI2 PTBP2 CCDC102A TPM2 TTC28-AS1 NT5DC3 ADAMTS19-AS1
RPTOR SLC27A6 SVIL ACTR1A KIT RRAS HMG20B CDH23 LINC00857 HTR2B PCSK7 ZNF219 DIP2C-AS1 TCEAL4 TMEM252 DIAPH2 AAR2 TRIM47 HOTAIRM1 C1QTNF3 ANKRD27 FAXC PDLIM4 LZTS2 ESYT2
CORO1C MRGPRF-AS1 EHBP1L1 TPSAB1 DPF2 SSBP2 METTL24 CBLL1 VEZF1 DVL3 TSPAN2 ADAMTS19 PLA2G2C SLIT2 TENT5B PHF19 TES RD3 MXRA7 BAG2 CAMK2G BCL7B ABL1 ANGPTL1
